Organism: Mus musculus
Source: MSigDB 2026.2.Mm, BioCarta pathways

Members (6):
- Kat2b (K(lysine) acetyltransferase 2B)
- Ncoa3 (nuclear receptor coactivator 3)
- Ncor2 (nuclear receptor co-repressor 2)
- Rara (retinoic acid receptor, alpha)
- Rxra (retinoid X receptor alpha)
- Tbp (TATA box binding protein)

Gene set: BIOCARTA_RARRXR_PATHWAY
Nuclear receptors coordinate the activities of chromatin remodeling complexes and coactivators to facilitate initiation of transcription in carcinoma cells. RXR and RAR are nuclear receptors that bind either all trans retinoic (tRA) or 9cis retinoic acid (9cisRA). In the absence of ligand corepressors with histone deacetylase activity are bound to the RAR/RXR hetrodimer and suppress transcription. Once they bind retinoic acid a conformational change in the receptors cause the dissociation of the corepressors and the binding of coactivators with histone acetylase activity (1). Following ligand binding by the hetrodimer the receptors and proteins in the basal transcription machinery (like TBP and TAF135) are degraded by the proteasome (2).
